Foot-and-mouth disease virus (strain A10-61): curated Gene Ontology annotations
Source: UniProt-GOA
Evidence codes: ISS sequence or structural similarity

ribonucleoside triphosphate phosphatase activity (molecular function, GO:0017111)
- P03306 (Genome polyprotein): enables, ISS

positive stranded viral RNA replication (biological process, GO:0039690)
- P03306: involved in, ISS

symbiont-mediated activation of host autophagy (biological process, GO:0039520)
- P03306: involved in, ISS

symbiont-mediated suppression of host translation initiation (biological process, GO:0039606)
- P03306: involved in, ISS

host cell cytoplasm (cellular component, GO:0030430)
- P03306: located in, ISS

host cell endoplasmic reticulum membrane (cellular component, GO:0044167)
- P03306: located in, ISS

host cell nucleus (cellular component, GO:0042025)
- P03306: located in, ISS
